Organism: Homo sapiens
Source: ChEA3 tissue library, osteoblast
Content: genes co-expressed with the factor in samples of this tissue

Co-expressed genes (300):
FAU GFER THAP7 POLR2F ELP5 TRMT112 EEF1D MRPS11 PHF5A NHP2 MRPS12 SNRPD2 RPS21 SSNA1 RPS29 UBXN1 SAC3D1 CYC1 MRPL43 MRPS24 UQCC3 COX4I1 RPLP2 MRPL12 PSMB3
ZMAT5 NDUFB11 MRPL28 AURKAIP1 EXOSC5 STOML2 AIP XTBD1 POLR2I SF3B5 MRPS26 RPL18A GADD45GIP1 RGS10 MRPL21 NDUFS8 CIAO2B PQBP1 NTHL1 COMMD4 MRPL46 RPS11 CENPM RPL29 NDUFB9
RPS15 SNRPC NDUFA11 ISY1 MACROD1 NUBP2 MRPS18A MRPL52 MRPL14 BID RPL24 ARL6IP4 APOC1 EIF3K RPL36 NDUFA13 COX8A TMEM18 COA4 MRPL16 RPL13A MRPL23 GSTP1 PSMB10 DTYMK
SDHAF1 RPS5 MRPL11 PAFAH1B3 SLX9 RPL27 TIMM17B SCNM1 EMC9 RPP25L TOMM6 RPL19 STRA13 POP7 TMEM54 ISG20 DGCR6L C19orf53 ATP5MG RPS18 UBALD2 NDUFB10 ISG15 ATP5MC2 PSMB4
PPIH PSMA6 UQCC2 COA3 PTTG1 MRPL54 RPL38 MRPL22 NAXE RPL18 RPL32 UBA52 TRAPPC2L MZT2B RPS20 NDUFS7 CCDC51 ELOB NPM3 RPS16 PSMD4 UQCRQ LYRM4 KHDC1 EIF3G
HAUS1 SIVA1 PSMB6 MRPS15 MRPL41 MZT2A SCAND1 DCXR NDUFB7 RPS28 COX6A1 RPS10 RPL35A POLR2J4 NDUFAF3 MVB12A MRPL2 DNPH1 MRPL27 PSMA7 MYL6B PNKD NME2 COPE NDUFS6
COX5B ATP5MC1 DEFA1 ANAPC11 MTFP1 GEMIN7 RANGRF HSCB RPP21 CISD3 IFI27 DGUOK AC012314.1 AC012314.2 AC012314.3 AC012314.4 AC012314.5 AC012314.6 ERH C1QBP RPL35 CHCHD2 RNASEH2C MIF MRPS23
POLE4 CKS1B EXOSC4 UXT LIPE RPL12 FBL EMC4 ZNF695 TSSC4 RPL10A SUPT4H1 COX5A BAD PSPHP1 RPL37A DMAC1 RPS13 CCDC12 THG1L MICOS13 RINL ZNF593 PSME2 TMEM141
ECSCR LENG1 UBE2T HINT2 RPA3 CCDC63 PIN1 CKS2 MRPL18 PHPT1 UFD1 MRPL9 RPL30 GPR87 C19orf48P MEA1 ENHO MRPS7 ZNF581 PFDN5 NDUFV2 PSMA2 NDUFS3 RPS2 NME6
TMEM14B FAM241B MPND ECI1 GET3 NABP2 UQCRH RPL26L1 RPL15 BCL2L12 NCBP2AS2 PSMB1 HINT1 GAMT MRPL48 NAA38 MRPS34 TIMM13 COMMD1 CSF2 NT5C PARK7 NME1 RPL34 RPS15A
MRPL57 ATP5PD RPS7 ASRGL1 NMRAL1 ANAPC15 SNRPD3 TRAPPC5 UBE2S PSMB7 TBCA PXMP2 HIGD2A RNF25 MRPL55 CIAO2A RPP30 TIMM10 PHB1 NDUFA3 UCK1 PRELID1 RPL39L NTMT1 CDKN2A
USE1 AC010970.2 PGP RNF5 RPL27A SURF2 NOSIP STK16 VAMP5 MRPL53 TMEM256 PLAAT4 SNRPG UQCR10 BRMS1 MAIP1 BAG1 ARL2 TSFM SMIM26 NDUFB4 RANBP1 RPL21 SNU13 PHF19

Transcription factor: ZNF511 (zinc finger protein 511)
